Organism: Mus musculus
Source: CellMarker 2.0
Tissue: Adipose tissue
Condition: normal

Marker genes (6):
- Sox6 (SRY (sex determining region Y)-box 6): experiment (PMID 29925944)
- Sox5 (SRY (sex determining region Y)-box 5): experiment (PMID 29925944)
- Col10a1 (collagen, type X, alpha 1): experiment (PMID 29925944)
- Acan (aggrecan): experiment (PMID 29925944)
- Col11a1 (collagen, type XI, alpha 1): experiment (PMID 29925944)
- Comp (cartilage oligomeric matrix protein): experiment (PMID 29925944)

Cell type: Chondrogenic cell, Adipose tissue
Cell Ontology: CL:0000058
Papers: A stromal cell population that inhibits adipogenesis in mammalian fat depots. Nature 2018 (PMID 29925944)
